Organism: Homo sapiens
Source: Enrichr library DisGeNET
Set type: genes associated with a disease
Resource: https://www.disgenet.org

Genes (11):
- C12orf75 (chromosome 12 open reading frame 75)
- CD248 (CD248 molecule)
- ENO2 (enolase 2)
- FSTL1 (follistatin like 1)
- GH1 (growth hormone 1)
- GSTM1 (glutathione S-transferase mu 1)
- MYCN (MYCN proto-oncogene, bHLH transcription factor)
- PIK3CA (phosphatidylinositol-4,5-bisphosphate 3-kinase catalytic subunit alpha)
- TNFRSF11B (TNF receptor superfamily member 11b)
- TP53 (tumor protein p53)
- TSC2 (TSC complex subunit 2)

Gene set: Abdominal Neoplasms
